MAP2K4 (mitogen-activated protein kinase kinase 4)
Homo sapiens, KEA3, mentha library

Content: binding partners from mentha

Interacting proteins (46):
AKT1 ALDOB APP ARRB1 ARRB2 BLNK CDC5L CFLAR CYLC2 FBP2 FLNB FLNC GCH1 HSCB ITCH JUN KTI12 LRRK2 MAP2K4 MAP2K6 MAP2K7 MAP3K1 MAP3K10 MAP3K11 MAP3K2
MAP3K3 MAP3K4 MAP3K5 MAP3K7 MAP3K8 MAP4K2 MAPK1 MAPK10 MAPK14 MAPK8 MAPK8IP3 MAPK9 NBR1 PML RBBP8 SPAG9 STK4 STX17 TRIB1 UBC VASP
